# TG(18:2(9Z,12Z)/18:2(9Z,12Z)/18:2(9Z,12Z))

Organism: Homo sapiens
Source: Harmonizome dataset HMDB Metabolites of Enzymes
Set type: metabolite
Association: protein-metabolite associations by manual literature curation
Measurement: association by literature curation

Genes (39):
APOA1, APOA4, APOA5, APOB, APOC2, APOC3, APOE, CD36, CEL, CES1, CETP, CPT1A, CPT1B, CPT2, DGAT1, DGAT2, GPAT3, LIPA, LIPC, LIPE, LIPF, LIPG, LPL, MGLL, MOGAT1,
MOGAT2, MOGAT3, MTTP, P4HB, PLB1, PLIN4, PNLIP, PNLIPRP1, PNLIPRP2, PNLIPRP3, PNPLA2, PNPLA3, PNPLA4, SLC27A1

Link: http://www.hmdb.ca/metabolites/HMDB05474
